Organism: Mus musculus
Source: miEAA, NPInter mature

microRNAs (21):
mmu-miR-149-5p mmu-miR-15a-3p mmu-miR-15b-3p mmu-miR-16-1-3p mmu-miR-1907 mmu-miR-195a-5p mmu-miR-195b mmu-miR-295-3p mmu-miR-322-3p mmu-miR-328-3p mmu-miR-3470a mmu-miR-365-3p mmu-miR-425-3p mmu-miR-489-3p mmu-miR-497a-5p mmu-miR-6342 mmu-miR-6353 mmu-miR-6419 mmu-miR-670-3p mmu-miR-687 mmu-miR-878-3p

microRNA set: Tmem135
